Organism: Homo sapiens
Source: Harmonizome dataset HMDB Metabolites of Enzymes
Set type: metabolite
Association: protein-metabolite associations by manual literature curation
Measurement: association by literature curation

Genes (26):
APOC2 MGLL MOGAT2 MTTP PNLIPRP2 LIPF MOGAT3 CES1 PNPLA3 PNPLA4 DGAT1 PLB1 DGAT2 P4HB PNLIPRP1 LPL GPAT3 PNPLA2 PNLIPRP3 LIPG PLIN4 CEL LIPE MOGAT1 PNLIP
LIPC

Set: TG(18:1(11Z)/16:0/18:1(9Z))[iso6]
Link: http://www.hmdb.ca/metabolites/HMDB10438
